Therapeutic Target Database, clinical trial target

Drugs by highest clinical status
Phase 2: AZD2811
Patented: Diamidothiazole derivative 1 (inhibitor)

Synonyms: Serine/threonine kinase
Target: Aurora kinase (AURK)
